# peri-implant disease

Organism: Caenorhabditis elegans
Source: Alliance of Genome Resources disease annotations
Evidence codes: IEA electronic annotation

A periodontal disease affecting the structures surrounding and supporting dental implants.

Associated genes (4):
- C05C9.1 (BPI2 domain-containing protein): marker via orthology, IEA based on Lbp (Rno)
- T19C3.5 (LBP/BPI/CETP family protein): marker via orthology, IEA based on Lbp (Rno)
- C06E8.5 (Lipid-binding serum glycoprotein C-terminal domain-containing protein): marker via orthology, IEA based on Lbp (Rno)
- F01G10.10 (BPI2 domain-containing protein): marker via orthology, IEA based on Lbp (Rno)

Identifier: DOID:0070768
Parent terms: is a periodontal disease
